# homocysteine metabolic process (GO:0050667)

Organism: Rattus norvegicus
Source: miEAA, GO Annotations indirect mature

microRNAs (2):
rno-miR-25-3p, rno-miR-92b-3p
